# mir-28

Organism: Sus scrofa
Source: miEAA, miRBase Family precursor

microRNAs (2):
- ssc-mir-151
- ssc-mir-28
